# proteasome core complex

Organism: Schizosaccharomyces pombe
Source: Gene Ontology annotations
Aspect: cellular component
Evidence codes: IBA biological aspect of ancestor; IEA electronic annotation

A multisubunit barrel shaped endoprotease complex, which is the core of the proteasome complex.

Genes annotated directly (1):
- pam1 (proteasome core particle subunit beta 6): part of, IEA; IBA

Genes annotated directly: part of, IEA (13):
pup2, pup1, pre10, pre6, pre5, pre9, pre4, scl1, pup3, pre3, pts1, pre8, pre1

Identifier: GO:0005839
Synonyms: macropain
Parent terms: is a intracellular protein-containing complex; is a catalytic complex; part of proteasome complex
Child terms with annotated genes: proteasome core complex, alpha-subunit complex (7); proteasome core complex, beta-subunit complex (7)
